GO term: protein import into peroxisome matrix, translocation
Species: Xenopus tropicalis
Database: Gene Ontology annotations
Description: The process in which proteins are moved across the peroxisomal membrane into the matrix. It is likely that the peroxisome targeting sequence receptor remains associated with cargo proteins during translocation.
Identifier: GO:0016561
Synonyms: peroxisome matrix protein import, translocation; protein translocation during peroxisome matrix protein import; protein translocation during protein import into peroxisome matrix; protein translocation during protein transport into peroxisome matrix; protein transport into peroxisome matrix, translocation
Parent terms: is a intracellular protein transmembrane transport; part of protein import into peroxisome matrix
Aspect: biological process
Evidence codes: IBA biological aspect of ancestor

Genes annotated directly (2):
- pex5l (peroxisomal biogenesis factor 5-like): involved in, IBA
- pex5 (peroxisomal biogenesis factor 5): involved in, IBA
